Organism: Rattus norvegicus
Source: Gene Ontology annotations
Aspect: biological process
Evidence codes: IDA direct assay; IEP expression pattern

Genes annotated directly (5):
- Fbxo32 (F-box protein 32): involved in, IDA PMID:21465538
- Myog (myogenin): involved in, IEP PMID:10942718; IDA PMID:21465538
- Ppargc1a (PPARG coactivator 1 alpha): involved in, IEP PMID:15716393
- Rps6kb1 (ribosomal protein S6 kinase B1): involved in, IEP PMID:15716393
- Trim63 (tripartite motif containing 63): involved in, IDA PMID:21465538

GO term: response to electrical stimulus involved in regulation of muscle adaptation
Any process that results in a change in state or activity of a cell or an organism (in terms of movement, secretion, enzyme production, gene expression, etc.) as a result of an electrical stimulus. This process occurs as part of the regulation of muscle adaptation.
Identifier: GO:0014878
Parent terms: is a response to electrical stimulus; part of regulation of muscle adaptation
